Transcription factor: ZNF560 (zinc finger protein 560)
Species: Homo sapiens
Database: ChEA3 tissue library, brain
Content: genes co-expressed with the factor in samples of this tissue

Co-expressed genes (300):
CT47A12, RP11-321L2.3, RP11-571E6.4, RP11-60C6.5, CCT8L2, C1GALT1P1, CTD-2542C24.3, CCT8L1P, DUXAP1, NLRP6, ARG1, H2BP1, RP11-63P12.2, USP9YP14, AC018892.3, SYPL2, RPS12P20, AC096775.2, RP11-397J20.1, RP4-592A1.4, OR4E2, GU182353.1, RP11-115A15.4, CRIP1P4, MTCO1P7,
MTND6P5, PGAM1P13, BCHE, RP11-573M3.3, LYPD2, RP11-219H23.2, PDZPH1P, RP1-7G5.5, OFD1P4Y, OR2V2, SIAH1P1, MEIOC, SPMAP2, RP11-271C24.3, MTCYBP15, TACR3, TRIM51DP, RP11-720N19.1, KRT76, ETV1, GPR82, SERPINB8, AL031664.1, AC013439.4, EIF3IP1,
KCNK17, ADGRG2, SLC35F2, MTND5P9, SOX4, BNIP2, RP1-241P17.7, RP11-90H3.1, PIGW, ZNF268, RP11-438J1.1, PDCL3P6, MTCO1P29, MTND5P5, RP11-18B3.3, ABCA12, WEE2, RP11-76E16.2, RP11-49K24.5, AC007204.3, PFN2, ERLEC1, RP11-475E11.2, RP11-552J9.1, PAICSP4,
RP11-174O3.1, CDK2, ACSM5P1, HAT1, CCDC172, RP11-269G24.8, RND3, LIMA1, ORC1, RPL21P107, INSM2, CTD-2299I21.1, C6orf62, CR2, SLC35F1, RP3-514P16.1, AGO4, CD58, RP11-126O22.10, TG, ZNF44, CAB39P1, ANGPTL1, AMD1P3, UBLCP1,
DRD5P1, YWHAQP6, DDIAS, VTA1, RP11-158D2.1, POC1B, RP3-467N11.2, AL590763.5, HNRNPA1P5, MRPS21P3, INTS6P1, ITGA4, RPL21P23, SNRPGP10, AC007283.4, ZNF350, MTCO2P11, ZNF254, RPL7AP6, FCF1P6, MTAP, FPGT, GTF2E1, SP4, SPATA6,
NHSL1, RPL23AP71, TBPL1, CDK6, XXBAC-BPG111L9.8, ZNF135, TMEM26, PLSCR4, HARBI1, STXBP4, SRSF6, LIMS4, SUGT1, DNM1P46, RP11-27M5.1, ARHGAP12, TCF12, RP13-128O4.3, BEST3, USP31, SALL3, CASP8AP2, ANKRD10, ZFAND4, RP5-1021I20.4,
ELOVL6, PRAMEF19, GPBP1, RP11-484L7.2, RP5-892G5.2, POLR3C, IGDCC4, AC073150.6, DDHD1, EI24P3, OMD, MAP3K1, SCGN, AKIRIN1P1, NRIP1, BHMT2, DBI, SH3GLB1, OIT3, PROX1, RPL18P10, LRRC40, GPD1, HMGN2, TCF4,
RP11-15E18.5, RRAGD, RP11-407P15.1, RP1-196A12.1, C11orf65, SLC4A11, AC018638.1, TXLNB, SMCHD1, LDHAL6CP, NOL8, SLF2, HMGN2P27, FKBP14, CDC50B, SDCBP, CABP5, KLB, MRPL35P3, ZNF287, H3-3B, PDS5B, AC098831.4, CCL15, AGK,
KRT17P5, RP11-177C12.1, OR10AE1P, CLDN22, TMEM39A, MEMO1P4, EHHADH, HSPE1-MOB4, ARHGAP19-SLIT1, PIK3AP1, COPB1, SUPT16H, WDR89, C1orf105, AP002962.1, RP11-98E6.1, TECRL, NPY, DDX3X, MTCO1P11, PRKD3, ZDHHC15, ADAM3A, CDCA7, VNN3P,
BZW1, HMGB1, EIF5AP3, KLHL28, IK, LBR, RPL23AP16, RP4-668E10.3, PTPRZ1, CTA-331F8.1, ITGB8, SKIL, PTGER2, STAG2, MAP3K2, EXOC2, ABCE1, CDY4P, PROZ, CUL4B, SOX6, ZNF433, ZNF225, GRPEL2, ARHGAP29,
RP11-349G13.3, PTGR3, ZNF791, NF2, SH2D4A, RP11-532F6.2, RP11-648L3.1, ZNF264, SLC39A9, RPL23AP28, IL1RAPL1, RAD21L1, DELEC1, COX6B1P3, COMMD3-BMI1, RBBP8, MUC13, UBA6, RP11-430C7.2, SLC22A25, PAICSP1, NPVF, BFSP1, TMEM209, SRR,
HSPE1P14, CDCA7L, RP11-500M8.7, IL33, RP11-115C21.4, POU5F2, TRPM7, GAPT, LHFPL3, DDX5, RP11-749H20.3, AADACL3, TFRC, B3GALNT1P1, RFTN2, ZNF345, ULK4, DUSP10, RP11-420K14.6, METTL3, PARP11, FAM180B, PATE4, RPSAP6, AC009237.11
